PD181419
Homo sapiens, Probes & Drugs

Targets (7):
- CA12 (carbonic anhydrase 12): biochemical pActivity 6.98
- CA9 (carbonic anhydrase 9): biochemical pActivity 6.32
- ERCC1 (ERCC excision repair 1, endonuclease non-catalytic subunit): biochemical pActivity 4.74
- ERCC4 (ERCC excision repair 4, endonuclease catalytic subunit): biochemical pActivity 4.74
- ERCC5 (ERCC excision repair 5, endonuclease): biochemical pActivity 9.8
- FEN1 (flap structure-specific endonuclease 1): biochemical pActivity 6.62
- RNASEH1 (ribonuclease H1): biochemical pActivity 5.23
